# glycolipid floppase activity

Organism: Canis lupus familiaris
Source: Gene Ontology annotations
Aspect: molecular function
Evidence codes: IEA electronic annotation

Catalysis of the movement of a glycolipid from the cytosolic to the exoplasmic leaflet of a membrane, using energy from the hydrolysis of ATP.

Genes annotated directly (1):
- RFT1 (RFT1 homolog): enables, IEA

Identifier: GO:0034202
Synonyms: glycolipid floppase activity (cytosolic to exoplasmic leaflet)
Parent terms: is a floppase activity
